Golgi to vacuole transport
Saccharomyces cerevisiae S288C, Gene Ontology annotations

The directed movement of substances from the Golgi to the vacuole.

Identifier: GO:0006896
Synonyms: Golgi to vacuole vesicle-mediated transport
Parent terms: is a post-Golgi vesicle-mediated transport; is a vacuolar transport
Aspect: biological process
Evidence codes: IBA biological aspect of ancestor; IEA electronic annotation; IGI genetic interaction; IMP mutant phenotype; IPI physical interaction

Genes annotated directly (24):
- APM3 (Apm3p): involved in, IMP PMID:9335339; IBA
- VPS52 (Vps52p): involved in, IMP PMID:10637310
- APL2 (Apl2p): involved in, IMP PMID:17003107
- SYN8 (syntaxin): involved in, IMP PMID:12453154; IPI with VTI1 PMID:12453154; IPI with PEP12 PMID:12453154; IEA
- SEC14 (phosphatidylinositol/phosphatidylcholine transfer protein SEC14): involved in, IGI with TLG2 PMID:18753406; IMP PMID:18753406
- APL4 (AP-1 complex subunit gamma): involved in, IMP PMID:17003107
- VTH1 (signal sequence-binding protein): involved in, IGI with PEP1 PMID:8662642; IBA; IEA
- APL5 (Apl5p): involved in, IMP PMID:9335339; IBA
- VPS33 (tethering complex ATP-binding subunit VPS33): involved in, IMP PMID:15047864; IMP PMID:2183024
- APS3 (Aps3p): involved in, IMP PMID:9335339; IEA
- VTH2 (signal sequence-binding protein): involved in, IGI with PEP1 PMID:8662642; IBA; IEA
- VPS53 (Vps53p): involved in, IMP PMID:10637310
- APM2 (Apm2p): involved in, IMP PMID:17003107; IBA
- VTI1 (v-SNARE protein VTI1): involved in, IMP PMID:9199167; IBA
- TLG2 (t-SNARE syntaxin TLG2): involved in, IGI with SEC14 PMID:18753406
- APS1 (Aps1p): involved in, IMP PMID:17003107
- VPS54 (Vps54p): involved in, IMP PMID:10637310
- APL6 (AP-3 complex subunit beta): involved in, IMP PMID:9335339
- PEP7 (phosphatidylinositol-3-phosphate binding protein): involved in, IPI with VPS45 PMID:10021387
- GGA1 (ubiquitin-binding protein): involved in, IGI with GGA2 PMID:10747088; IMP PMID:10747088; IBA; IEA
- GGA2 (phosphatidylinositol 4-phosphate-binding protein): involved in, IGI with GGA1 PMID:10747088; IMP PMID:10747088; IBA; IEA
- APM1 (Apm1p): involved in, IMP PMID:17003107; IBA
- VPS45 (Vps45p): involved in, IMP PMID:7720726
- PEP12 (SNAP receptor PEP12): involved in, IMP PMID:8730101; IBA

Genes annotated directly: involved in, IBA (4):
APM4 PEP1 YNR065C YNR066C

Complexes and other annotated entities (1):
- Adapter complex AP-3: involved in, IMP (has input VTC5) PMID:34544285; IMP PMID:9335339
